Disease: retinal cone dystrophy 4
Species: Homo sapiens
Database: Alliance of Genome Resources disease annotations
Description: A cone dystrophy that has material basis in homozygous mutation in the CACNA2D4 gene on chromosome 12p13.
Identifier: DOID:0081023
Synonyms: CACNA2D4-RELATED CONDITION; CACNA2D4-RELATED DISORDERS; CACNA2D4-RELATED RETINOPATHY; RCD4
Parent terms: is a cone dystrophy; is a retinitis pigmentosa
Evidence codes: IAGP association of genotype and phenotype

Associated genes (1):
- CACNA2D4 (calcium voltage-gated channel auxiliary subunit alpha2delta 4): implicated, IAGP
